Organism: Mus musculus
Source: Alliance of Genome Resources curated wild-type expression
Aspect: anatomical structure

Genes expressed here (31):
- Ano6 (anoctamin 6): (TS22, knock-in reporter) PMID:22936354
- Arsi (arylsulfatase i): (TS22, RNA in situ) PMID:20503373
- Bmp3 (bone morphogenetic protein 3): (TS22, RNA in situ) PMID:11714677
- Bmp4 (bone morphogenetic protein 4): (TS22, RNA in situ) PMID:11714677
- Bmp7 (bone morphogenetic protein 7): (TS22, RNA in situ) PMID:11714677
- Ccn2 (cellular communication network factor 2): (TS22, RNA in situ) PMID:15981023
- Chrdl1 (chordin-like 1): (TS21, RNA in situ) PMID:11401399
- Cnpy4 (canopy FGF signaling regulator 4): (TS22, RNA in situ) PMID:35504891
- Col10a1 (collagen, type X, alpha 1): (TS22, RNA in situ) PMID:15981023; (TS22, RNA in situ) PMID:10072783; 1 more
- Dipk2a (divergent protein kinase domain 2A): (TS22, RNA in situ) PMID:18651652
- Dlx3 (distal-less homeobox 3): (TS22, knock-in reporter) PMID:24948010
- Epha2 (Eph receptor A2): (TS22, immunohistochemistry) PMID:8183555
- Esr1 (estrogen receptor 1 (alpha)): (TS22, immunohistochemistry) PMID:18513276
- Fgf2 (fibroblast growth factor 2): (TS22, RNA in situ) PMID:16123981
- Fgfr1 (fibroblast growth factor receptor 1): (TS22, RNA in situ) PMID:1667382
- Fgfr2 (fibroblast growth factor receptor 2): (TS22, RNA in situ) PMID:1667382; (TS22, RNA in situ) PMID:8393815
- Gas2 (growth arrest specific 2): (TS21, immunohistochemistry) PMID:10049561; (TS22, immunohistochemistry) PMID:10049561
- H19 (H19, imprinted maternally expressed transcript): (TS22, RNA in situ) PMID:32903671
- Hoxa11 (homeobox A11): (TS22, knock-in reporter) PMID:31320650
- Hoxd9 (homeobox D9): (TS22, RNA in situ) PMID:2569970
- Igf1 (insulin-like growth factor 1): (TS22, RNA in situ) PMID:17229811
- Ihh (Indian hedgehog): (TS22, RNA in situ) PMID:11714677; (TS22, RNA in situ) PMID:18651652; 2 more
- Ofcc1 (orofacial cleft 1 candidate 1): (TS22, RNA in situ) PMID:19766735
- Prrx1 (paired related homeobox 1): (TS22, immunohistochemistry) PMID:11747080
- Pth1r (parathyroid hormone 1 receptor): (TS22, RNA in situ) PMID:10465785
- Runx2 (runt related transcription factor 2): (TS21, immunohistochemistry) PMID:12086466; (TS22, RNA in situ) PMID:10495271
- Sema3a (sema domain, immunoglobulin domain (Ig), short basic domain, secreted, (semaphorin) 3A): (TS21, knock-in reporter) PMID:9331345
- Spp1 (secreted phosphoprotein 1): (TS22, RNA in situ) PMID:10072783
- Sulf1 (sulfatase 1): (TS22, RNA in situ) PMID:20503373
- Sulf2 (sulfatase 2): (TS22, RNA in situ) PMID:20503373
- Wnt5a (WNT family member 5A): (TS22, RNA in situ) PMID:10021340

Structure: radius cartilage condensation
Identifier: EMAPA:18054
Parent terms: is a forelimb cartilage condensation; part of forearm mesenchyme
